PMC2833108__F6
Homo sapiens, Harmonizome dataset PFOCR Pathway Figure Associations 2023

Sonic Hedgehog, Wnt and TGFB signaling pathway gene expression in CpG late treated macrophages [; ; ; ], see discussion (Pathway Figure Optical Character Recognition, )

Study: PMC2833108
Link: https://pfocr.wikipathways.org/figures/PMC2833108__F6.html
Set type: pathway

Genes (11):
- APC (APC regulator of Wnt signaling pathway)
- BMP4 (bone morphogenetic protein 4)
- BMP7 (bone morphogenetic protein 7)
- CDH1 (cadherin 1)
- GSK3B (glycogen synthase kinase 3 beta)
- NCAM2 (neural cell adhesion molecule 2)
- SHH (sonic hedgehog signaling molecule)
- SMAD2 (SMAD family member 2)
- SMAD3 (SMAD family member 3)
- SMAD4 (SMAD family member 4)
- SMO (smoothened, frizzled class receptor)
